a4b7 Integrin signaling
Mus musculus, NCI-Nature Pathway Interaction Database, Enrichment Map gene sets

Note: members projected from human orthologs

Genes (8):
- Itga4 (integrin alpha 4)
- Itgb1 (integrin beta 1 (fibronectin receptor beta))
- Itgb7 (integrin beta 7)
- Madcam1 (mucosal vascular addressin cell adhesion molecule 1)
- Ptk2 (PTK2 protein tyrosine kinase 2)
- Pxn (paxillin)
- Rhoa (ras homolog family member A)
- Vcam1 (vascular cell adhesion molecule 1)
